negative regulation of lipoprotein lipid oxidation
Homo sapiens, Gene Ontology annotations

Any process that decreases the rate, frequency or extent of lipoprotein lipid oxidation. Lipoprotein lipid oxidation is the modification of a lipoprotein by oxidation of the lipid group.

Identifier: GO:0060588
Parent terms: is a negative regulation of lipoprotein oxidation; is a negative regulation of lipid metabolic process; is a regulation of lipoprotein lipid oxidation
Regulates: negatively regulates lipoprotein lipid oxidation
Aspect: biological process
Evidence codes: IDA direct assay; IEA electronic annotation

Genes annotated directly (1):
- APOD (apolipoprotein D): involved in, IDA (happens during response to reactive oxygen species) PMID:18419796; IEA
